# mucosal telangiectasiae

Organism: Homo sapiens
Source: Harmonizome dataset HPO Gene-Disease Associations
Set type: phenotype
Association: gene-phenotype associations by mapping disease genes to disease phenotypes
Measurement: association by data aggregation

Telangiectasia of the mucosa, the mucous membranes which are involved in absorption and secretion that line cavities that are exposed to the external environment and internal organs. (Human Phenotype Ontology, HP_0100579)

Genes (26):
PCNA, GDF2, PIK3CA, SDHB, SMAD4, SDHC, ATM, NAGA, KLLN, ENG, CTSA, AKT1, KIAA0319L, CCR6, LBR, SDHD, CCN2, CAV1, SETX, GLA, HLA-DRB1, MASP1, ACVRL1, IRF5, PTEN,
GNAQ

Link: http://compbio.charite.de/hpoweb/showterm?id=HP:0100579
